Leucine-rich repeat
Homo sapiens, Harmonizome dataset InterPro Predicted Protein Domain Annotations

Link: https://www.ebi.ac.uk/interpro/entry/IPR001611
Set type: protein domain
Association: protein-protein domain associations by sequence similarity to domain signatures
Measurement: association by computational motif search

Genes (225):
ADGRA2, ADGRA3, AMIGO1, AMIGO2, AMIGO3, ANP32A, ANP32B, ANP32CP, ANP32D, ANP32E, ASPN, BGN, CD14, CD180, CEP72, CEP97, CFAP410, CHAD, CHADL, CIITA, CNOT6, CNOT6L, CNTRL, CPN2, DCN,
DNAAF1, DNAAF11, DNAL1, DRC3, ECM2, ELFN1, ELFN2, EPYC, ERBIN, FBXL14, FBXL9P, FBXO39, FLII, FLRT1, FLRT2, FLRT3, FMOD, FSHR, GP1BA, GP5, GP9, IGFALS, IGSF10, ISLR, ISLR2,
KERA, LGI1, LGI2, LGI3, LGI4, LGR4, LGR5, LGR6, LINGO1, LINGO2, LINGO3, LINGO4, LRCH1, LRCH2, LRCH3, LRCH4, LRFN1, LRFN2, LRFN3, LRFN4, LRFN5, LRG1, LRGUK, LRIG1, LRIG2,
LRIG3, LRIT1, LRIT2, LRIT3, LRMDA, LRR1, LRRC1, LRRC10, LRRC10B, LRRC15, LRRC17, LRRC18, LRRC19, LRRC2, LRRC20, LRRC23, LRRC24, LRRC26, LRRC27, LRRC28, LRRC3, LRRC30, LRRC31, LRRC32, LRRC34,
LRRC36, LRRC37A, LRRC37A2, LRRC37A3, LRRC37B, LRRC38, LRRC39, LRRC3B, LRRC3C, LRRC4, LRRC40, LRRC43, LRRC46, LRRC47, LRRC49, LRRC4B, LRRC4C, LRRC52, LRRC55, LRRC56, LRRC57, LRRC58, LRRC59, LRRC61, LRRC63,
LRRC66, LRRC69, LRRC7, LRRC70, LRRC72, LRRC8A, LRRC8B, LRRC8C, LRRC8D, LRRC8E, LRRCC1, LRRD1, LRRIQ1, LRRIQ3, LRRIQ4, LRRK1, LRRK2, LRRN1, LRRN2, LRRN3, LRRN4, LRRTM1, LRRTM2, LRRTM3, LRRTM4,
LRSAM1, LRTM1, LRTM2, LRTOMT, LRWD1, LUM, MFHAS1, MXRA5, NISCH, NLRC5, NLRP1, NLRP12, NOD2, NRROS, NTRK1, NTRK2, NTRK3, NXF1, NXF2, NXF5, NYX, OGN, OMD, OMG, OPTC,
PHLPP1, PHLPP2, PIDD1, PKD1, PODN, PODNL1, PPP1R37, PPP1R42, PPP1R7, PRELP, PXDN, PXDNL, RABGGTA, RSU1, RTN4R, RTN4RL1, RTN4RL2, RXFP1, RXFP2, SCRIB, SHOC2, SLIT1, SLIT2, SLIT3, SLITRK1,
SLITRK2, SLITRK3, SLITRK4, SLITRK5, SLITRK6, SNRPA1, STK11IP, TLR1, TLR10, TLR2, TLR3, TLR4, TLR5, TLR6, TLR7, TLR8, TLR9, TPBG, TPBGL, TRIL, TSHR, TSKU, VASN, XRRA1, ZYG11B
